Set: P6.paa(WBbt:0006989)
Species: Caenorhabditis elegans
Database: WormEnrichr library Anatomic Associations WormBase 2018
Set type: genes associated with an anatomical structure

Genes (30):
- lag-2 (Protein lag-2)
- cki-2 (Cyclin-dependent kinase inhibitor domain-containing protein)
- daf-12 (Nuclear hormone receptor HR3;Nuclear hormone receptor family member daf-12)
- lin-36 (Protein lin-36)
- cwn-2 (Protein Wnt-2)
- ddb-1 (DNA damage-binding protein 1)
- egl-18 (Putative transcription factor egl-18)
- dre-1 (F-box domain-containing protein;F-box protein dre-1)
- alx-1 (Apoptosis-linked gene 2-interacting protein X 1)
- ZK795.3 (Brix domain-containing protein ZK795.3)
- lin-17 (Frizzled-4)
- plx-1 (Sema domain-containing protein)
- egl-20 (Protein Wnt)
- apx-1 (Anterior pharynx in excess protein 1;Delta-like protein;EGF-like domain-containing protein)
- vang-1 (Vang-like protein)
- cdf-1 (Cation diffusion facilitator family protein 1;Zinc transporter 1)
- mom-2 (Protein mom-2)
- sur-2 (Mediator of RNA polymerase II transcription subunit 23)
- sel-2 (Putative neurobeachin homolog)
- let-765 (Protein strawberry notch homolog)
- eor-2 (EOR-2)
- hst-2 (Heparan sulfate 2-O-sulfotransferase hst-2)
- ect-2 (Protein ECT2)
- eor-1 (C2H2-type domain-containing protein;Zinc finger protein)
- egl-17 (uncharacterized protein)
- syg-2 (Nephrin;Synaptogenesis protein syg-2)
- lin-25 (Protein lin-25)
- dsl-1 (Delta-like protein dsl-1)
- eps-8 (SAM domain-containing protein;SH3 domain-containing protein)
- smp-1 (Sema domain-containing protein;Semaphorin-1A)
